Organism: Homo sapiens
Source: Gene Ontology annotations
Aspect: biological process
Evidence codes: IEA electronic annotation

Genes annotated directly (1):
- WNT3A (Wnt family member 3A): involved in, IEA

GO term: calcium ion transmembrane transport via low voltage-gated calcium channel
A process in which a calcium ion is transported from one side of a membrane to the other by means of a low voltage-gated calcium channel.
Identifier: GO:0090676
Parent terms: is a calcium ion transmembrane transport
